Organism: Homo sapiens
Source: Enrichr library TISSUES Curated 2025
Set type: genes or proteins expressed in a tissue or cell type
Resource: https://tissues.jensenlab.org/Search

Genes (151):
ACOT11, ADCY6, ADPRS, ADRB2, AKAP13, AKAP5, APH1A, ARHGEF12, ARRB2, ATG13, BMP2K, BPIFA2, CACNA2D2, CADPS, CALCOCO1, CASR, CC2D2A, CCDC6, CDK13, COMMD5, CST2, CST4, CTSC, CTSK, DEPTOR,
DHDDS, DTWD1, DTX2, DUOX1, DUOX2, DUOXA1, DUOXA2, DUS3L, EDEM2, EIF4E2, ELMO3, ELP3, FDCSP, FLNB, FOSB, GDPD5, GFRA4, GHDC, GJB6, GOLGA8B, GPR82, HHIPL2, HSD17B12, HTN3, ITPKC,
IYD, KAT7, KCNJ16, KDM8, KIDINS220, KIF9, KLHL12, KLHL27, LACRT, LARP1B, LHCGR, LMOD1, MARK4, MRAP, MS4A7, MTHFD2, MTHFSD, MUC1, MYADM, MYH14, MYOF, NAA40, NCOA4, NELFCD, NKX2-1,
NOSTRIN, NUDT14, OXGR1, PARP10, PDE8B, PELI3, PKIG, PKMYT1, PNPO, PPP1R8, PRH1, PRH2, PRKRIP1, PRMT5, PRUNE1, PRXL2B, PWWP3A, PYCR3, PYROXD2, RANBP17, RETSAT, RNF14, RNF20, RNF213, RPS6KA1,
S100A13, SAA2, SACK1A, SASH1, SCGB1D1, SCGB2A1, SCN9A, SIGMAR1, SLC25A10, SLC25A16, SLC26A4, SLC35B2, SLC39A1, SLC5A5, SLC6A6, SNX11, SNX15, SPACA9, ST6GALNAC6, STATH, STOML1, SYDE2, SYNE3, SYS1, TG,
TKFC, TMEM234, TMEM43, TMT1A, TMX2, TPO, TRIM24, TRIM33, TRIM56, TRIM6-TRIM34, TSHR, TTC12, TTLL3, UBE2Z, VPS29, XPO6, XRCC5, ZCCHC24, ZGPAT, ZMAT4, ZNF385A, ZNF407, ZNF525, ZNF619, ZNF665,
ZNF750

Set: NECK
